regulation of neuronal synaptic plasticity
Sus scrofa, Gene Ontology annotations

A process that modulates neuronal synaptic plasticity, the ability of neuronal synapses to change as circumstances require. They may alter function, such as increasing or decreasing their sensitivity, or they may increase or decrease in actual numbers.

Identifier: GO:0048168
Parent terms: is a regulation of synaptic plasticity
Child terms with annotated genes: regulation of long-term neuronal synaptic plasticity (9); regulation of short-term neuronal synaptic plasticity (8)
Aspect: biological process
Evidence codes: IBA biological aspect of ancestor; IEA electronic annotation

Genes annotated directly (3):
- ACP4 (acid phosphatase 4): involved in, IBA; IEA
- CHRD (chordin): involved in, IEA
- NSMF (NMDA receptor synaptonuclear signaling and neuronal migration factor): involved in, IEA

Genes annotated directly: involved in, IBA (7):
- ARC (activity regulated cytoskeleton associated protein)
- VGF (VGF nerve growth factor inducible)
- CAMK2B (calcium/calmodulin dependent protein kinase II beta)
- NCDN (neurochondrin)
- SYP (synaptophysin)
- CAMK2G (calcium/calmodulin dependent protein kinase II gamma)
- CAMK2D (calcium/calmodulin dependent protein kinase II delta)

Further genes annotated to more specific terms (14):
- GRIK2 (glutamate ionotropic receptor kainate type subunit 2)
- SHISA9 (shisa family member 9)
- SLC4A10 (solute carrier family 4 member 10)
- FXR2 (FMR1 autosomal homolog 2)
- SYNGR1 (synaptogyrin 1)
- APP (amyloid beta precursor protein)
- FMR1 (Fragile X messenger ribonucleoprotein 1)
- FXR1 (FMR1 autosomal homolog 1)
- SHISA8 (shisa family member 8)
- CLN3 (CLN3 lysosomal/endosomal transmembrane protein, battenin)
- RAB5A (RAB5A, member RAS oncogene family)
- RAB3A (RAB3A, member RAS oncogene family)
- NETO1 (neuropilin and tolloid like 1)
- NEURL1 (neuralized E3 ubiquitin protein ligase 1)
